Gene set: 15950496-Table2b
Species: Homo sapiens
Database: Harmonizome dataset GeneSigDB Published Gene Signatures
Study: PMID:15950496
Link: http://genesigdb.org/genesigdb/signaturedetail.jsp?signatureId=15950496-Table2b
Set type: PubMedID
Association: gene-PubMedID associations by PubMedID of publication reporting gene signature
Measurement: association by data aggregation

Genes (20):
- FMOD (fibromodulin)
- COL2A1 (collagen type II alpha 1 chain)
- COMP (cartilage oligomeric matrix protein)
- SERPINE1 (serpin family E member 1)
- CHI3L2 (chitinase 3 like 2)
- COL6A1 (collagen type VI alpha 1 chain)
- MMP3 (matrix metallopeptidase 3)
- RPL13A (ribosomal protein L13a)
- TGFB1 (transforming growth factor beta 1)
- ADAMTS4 (ADAM metallopeptidase with thrombospondin type 1 motif 4)
- ADAM17 (ADAM metallopeptidase domain 17)
- ATF4 (activating transcription factor 4)
- RPS9 (ribosomal protein S9)
- FN1 (fibronectin 1)
- SPP1 (secreted phosphoprotein 1)
- UBC (ubiquitin C)
- SERPINA1 (serpin family A member 1)
- TIMP1 (TIMP metallopeptidase inhibitor 1)
- ACAN (aggrecan)
- MMP1 (matrix metallopeptidase 1)
